# paratenial nucleus

Organism: Mus musculus
Source: Alliance of Genome Resources curated wild-type expression
Aspect: anatomical structure

Genes expressed here (2):
- Dmrtb1 (DMRT-like family B with proline-rich C-terminal, 1): (TS26, RNA in situ) PMID:41630050
- Lsamp (limbic system-associated membrane protein): (TS28, knock-in reporter) PMID:24633737

Identifier: EMAPA:38203
Parent terms: part of midline thalamic group
